Organism: Rattus norvegicus
Source: Rat Genome Database disease ontology annotations
Evidence codes: ISO sequence orthology; ISS sequence or structural similarity

Genes annotated directly (1):
- Atxn2 (ataxin 2): ISO from ClinVar PMID:25741868; ISS from MouseDO | susceptibility, ISO from OMIM

Disease: spinocerebellar ataxia 2
An autosomal dominant cerebellar ataxia that is characterized by ataxia, bulbar palsy, peripheral neuropathy chorea and muscle atrophy, has material basis in mutation in the ATXN2 gene.
Identifier: DOID:0050955
Synonyms: olivopontocerebellar atrophy 2; olivopontocerebellar atrophy, Holguin type; olivopontocerebellar atrophy II; OPCA2; SCA2; spinocerebellar ataxia, Cuban type
Parent terms: is a autosomal dominant cerebellar ataxia; is a olivopontocerebellar atrophy
